Organism: Rattus norvegicus
Source: Rat Genome Database disease ontology annotations
Evidence codes: ISO sequence orthology

Genes annotated directly (1):
- Spin4 (spindlin family, member 4): ISO from OMIM

Disease: Lui-Jee-Baron syndrome
A generalized overgrowth disorder of prenatal onset characterized by extreme tall stature, enlarged liver and spleen, macrocephaly, dysmorphic features, and normal development. Hemizygous males are more severely affected than heterozygous females
Identifier: DOID:9009359
Synonyms: LJBS
Parent terms: is a Splenomegaly; is a Macrocephaly; is a Hepatomegaly; is a Growth Disorders
